RNA binding fox-1 homologs (RBFOX)
Homo sapiens, HGNC gene groups

The RNA-binding Fox-1 homolog (RBFOX) proteins represent an ancient family of splicing factors, conserved through evolution. All members share an RNA recognition motif (RRM), and a particular affinity for the GCAUG signature in target RNA molecules. References: PMID:37661850.

Identifier: HGNC group 2286

Members (3):
- RBFOX3 (RNA binding fox-1 homolog 3)
- RBFOX1 (RNA binding fox-1 homolog 1)
- RBFOX2 (RNA binding fox-1 homolog 2)
